# ARID2 (AT-rich interaction domain 2) (part 3 of 4)

Organism: Homo sapiens
Source: TFLink, small- and large-scale evidence

Targets, continued:
EIF3H, KNSTRN, MED20, KIZ, SP7, HOXD8, NFIA, LMLN, CCZ1, ZNF182, SPAG4, FNIP1, SH2D5, WDR54, CCDC9B, POLR3GL, ARMCX5, FAM221B, SEPTIN6, CHMP6, CDC20, CYB561, AIDA, TTC29, SDHAF2,
MAZ, SYNE2, HYOU1, MZT2A, FOXRED2, ZDHHC24, ENPP1, EFCAB6, JADE2, NHERF2, HEXD, PEX11B, TMEM192, BRD8, PAPOLA, SPART, BOK, FAM131B, NME4, TRMT112, RTL6, CAD, SREBF2, AGMAT, DDHD1,
HAGH, ZNF184, EXOC8, CNNM4, FBXO28, YWHAH, CDK7, PABPC4, CA2, CNDP2, CACNG2, ZNF865, FAM199X, DNAAF2, HS3ST3A1, THAP2, ATF7IP2, B3GALNT2, STK17A, TMBIM1, GAB3, EARS2, CDC37L1, SPTSSA, ZNF462,
LRP11, IL1RAPL2, HTRA3, ZNF221, STAT3, PTGER3, REST, TEDC1, CCR3, SELENOW, TTYH2, AFG1L, FOXA1, DENND4B, DOCK10, TARS3, TK2, ABT1, SLC15A4, CDS1, KIAA0319, NSA2, ZC3H15, EPS8L1, MACF1,
ZNF559, DFFB, PPP3R1, STMP1, CCNL1, TCF15, PRKAA1, ZNF668, ADAMTS20, CDON, MGST2, RNF185, MADCAM1, GCC1, KRT86, NPRL3, MEX3C, COL3A1, SET, HS2ST1, EDN3, NCOA3, F8, ST3GAL1, FAH,
POU2AF1, KPNA3, CBLN2, IRF3, TRIM47, PTPN23, AEBP2, ATR, PNRC1, DYRK1B, MYG1, TAF1C, H2AC12, SDE2, PER2, ZNF526, ZNF878, LENG1, NUDCD2, NIPAL2, AKAP5, CFAP73, SQLE, ZNF287, PRR25,
EIF2B3, ITPR2, ADAMTS14, TMEM11, LMTK3, DPY19L2, OSR2, TPGS1, KIRREL2, ZNF266, ABRAXAS2, TTC32, RTN4RL1, TRMT61A, EXOC2, SVIP, TMED1, RAB33B, APOC1, IDH3A, LRRCC1, FRMD8, ZNF620, TAFA4, TMEM41A,
TIFA, LANCL1, CALCB, PRAG1, DCTN4, CXorf58, DUSP22, AGPAT2, FAM184A, EMC6, ZFY, RGS20, PDE12, SNTB1, MRPL24, MEGF6, NELL2, RUMY2, DCTPP1, CEP78, CALM1, RNF8, KANSL3, CUEDC1, TIGIT,
AGAP3, EEPD1, SKOR2, YPEL5, JRK, TNFRSF12A, DIS3L, TRIM26, PGRMC2, CDH24, TWIST2, TST, SLC15A3, CEP131, PLA2R1, FH, NAP1L3, UNK, SPATA17, TMOD4, SLC8A1, TROAP, CCP110, CD81, MTCL2,
GPT2, AKT1S1, POLR1G, PRSS33, DEF8, NUPR1, DDIT3, TRAJ44, HIRA, LRRC8A, MCM8, METTL21A, CCM2L, EFCAB8, SCO1, HOXC5, TSSK3, UQCC3, BMP2, TMEM74, APOA2, TOX, C1orf198, DHRS13, COL13A1,
CHST3, PMAIP1, AFAP1L2, BOP1, R3HDM4, PIGW, ST8SIA6, NOP10, FAHD2A, CFAP157, IGLV3-32, ANAPC1, THSD8, ELOA, ARL4A, SP9, CASK, VSTM2L, GPR158, KCNH6, GNG7, DDX51, BUB3, NSUN2, TRIM32,
CAB39, ZFHX2, PTPN14, RAPH1, BEND3, ANK1, SMLR1, MCRIP2, LYSMD2, DNAJC25, LARGE1, TEX38, SLC38A12, RSL1D1, HJV, GZMM, HEATR3, FBXL12, NINL, OAZ1, FNBP1, PRM3, ODF2L, CDK5RAP2, EIPR1,
ASB6, CNOT9, PPM1J, HS6ST1, TRIM16, CX3CL1, EDN1, EIF3G, ETV3, CELSR3, BLOC1S2, KIF1C, PTAR1, CHKB, CDH23, ARL9, PGF, MTHFD2, TMEM33, ECD, PNCK, NACA, SRI, NEK7, TMEM108,
HDAC10, EDC3, IFT43, UBOX5, HOMER2, SSC4D, C8orf33, LTBP4, LRCH1, DCAF17, ZNF423, FYTTD1, IGSF11, ATXN7L2, DISP3, SAAL1, SREBF1, IFITM10, SLC1A1, BAG6, ACP1, INSM2, TRMT44, ST3GAL4, MYH11,
DDIAS, PCDHA2, SCP2, USP14, YARS2, CYRIA, PLEKHM3, CRLF1, RBM15B, POLR3A, LINC03042, HS6ST3, HNRNPAB, ZNF267, NPTN, LDLRAD1, SLC38A6, RAB30, ADAMTS3, CHRAC1, MAL2, ELAPOR1, SELENOM, TMEM131L, AGTR1,
ARC, CLIC4, GLO1, JAKMIP1, TUBGCP2, PARP4, WDR45, MATCAP1, OPRM1, RNF166, SLC22A23, BCAT2, RPAP2, KCTD6, BCO1, MBLAC1, COQ5, VSTM2A, PAIP2B, MRPS7, MYO1D, PLCG2, PPAN, GPM6B, RSPO3,
RSRP1, SPOCK1, SPMIP8, WDR55, PSMB2, RAB15, LNX2, PIGT, SH3BP1, ATP6V1G2-DDX39B, EFCAB10, ATG10, PPP1R3E, KICS2, DAGLB, DHX35, COLGALT1, PIGV, ARHGEF10L, TLCD2, GARNL3, CNTNAP2, KCTD2, DYRK1A, CNTFR,
ANKRD54, IQGAP2, OSGEP, ARRB2, TOMM70, PLXDC1, BIRC3, CMC1, NEDD8-MDP1, GEM, PGAM2, LGALS8, ZFP69, SERGEF, HNRNPU, XPC, PRKAR2B, NOMO1, SPSB3, EVI5, LUC7L2, GDPD5, KLHL18, LIPA, GLG1,
PPP1R18, ZNF596, HMGB3, CLN6, TBX3, HEPHL1, SETDB1, CES2, RNF43, FAM117B, OLFML2B, BCAM, HBS1L, ZNF229, DYNC1I2, CD164, ORAI2, C20orf204, RPLP2, GDI1, MVB12B, FAM20C, SPINT2, PPM1M, CALY,
PPP2R5C, HMGN2, MAPK1IP1L, STOML1, THAP5, TRIM16L, DOK6, B3GNT5, AHCYL2, MYH14, FSIP2, BRICD5, PFKM, MYPOP, SULT6B1, NMNAT1, SLC27A4, BAG2, MNAT1, FBXO36, PTPRS, HHEX, KRABD3, RPS9, EIF2AK3,
TSLIG3B, CELSR2, ZSCAN26, ZNF653, FHL3, RASSF2, TRIM3, ASCC3, CA9, ZC3H7A, ZNF155, ZNF66, ARL8A, ANLN, FILIP1, ASNS, TDRKH, NUP205, RPL5, LRSAM1, C17orf113, CPNE4, BRINP1, GPC4, SLC71A3P,
RPL13A, SETD2, ABHD11, SLC39A14, BCR, DHCR7, VSIG10L, NT5DC1, RNF170, BLOC1S4, MRPL42, ALDH4A1, SCARB2, TARS2, ACRBP, USP9X, MED18, HSPD1, PDZD2, KRT20, MYH10, SUSD1, KIFC3, CRELD2, CD248,
ATP6V0A2, KCNMA1, ZNF827, FBXO9, TYK2, CLSTN3, GOLGA6A, TLE4, SAMD4A, MYO9B, MIGA2, ADAP1, ACBD3, ALDH5A1, PDGFB, MED24, ZMAT3, CCDC63, HTRA2, CPT2, CTRC, SLC25A13, PLAA, FAM124A, KREMEN2,
ZNF20, CWF19L2, ADD3, GPAT3, KPNA5, POLI, LSM2, UBE2I, CACYBP, B4GALNT3, TBCK, TAPT1, GALT, NT5E, ZNF14, SGMS2, NENF, PROCA1, PHF7, RTCA, ISM2, PCED1B, NDUFB11, CDK11B, ZNF670-ZNF695,
LYST, LRRC46, UNC80, SLC16A6, ARHGAP27, ZNF321P, TRAV3, SCRN1, ARHGAP22, KYNU, EML1, ESPL1, PPP4C, MYH9, CDC42EP1, KLF10, NUP107, GNB5, ZFPL1, TENT5C, CDC16, MINK1, DDR1, UMPS, PAPSS1,
SIN3A, IQGAP1, ANXA7, SRGAP2, GRIN3A, ABCB4, COL9A3, CSMD1, BLZF1, GPS2, ABL1, GSTO2, KRT222, RIOK3, IFT172, RRP1, TM7SF3, ATOH8, ATP1A1, C3orf52, PPDPF, LIN9, SERPINE2, NUP85, PTTG1IP,
ARMC3, ZNF667, IFI27, MIA2, GLYR1, SNRPF, MPHOSPH10, NPB, ZW10, CUL3, DNAH10, ADGRG5, PIK3R2, HBP1, NCKAP5L, RHOC, LRRC42, ENKD1, TMEM278, ATP5PD, SPRYD3, TMEM44, FUCA2, LRP4, ANKS1B,
SERPINB8, ARHGAP20, NUDT4B, NSD1, MARCHF7, MAPRE1, CLSTN1, TSC22D1, CENPC, POLE, EEF1B2, P4HA2, QPRT, ZNF160, MCOLN1, TNFRSF10D, SNRK, PAG1, GNPNAT1, RPL7L1, SAMHD1, IDUA, SPHK2, SP140L, ASNSD1,
ST3GAL6, USP10, NFAT5, MEOX2, RUNDC1, MRPS22, TEF, IRF2BP2, DNAJC7, RBM4B, ETAA1, NOTCH2NLA, CD320, ADIG, ARID3B, ZNF562, TP53I11, TMEM35B, SRP54, SELENOO, WDR11, ALDH1L2, ATP6AP1L, RAC3, GLOD4,
LARS1, SECISBP2L, ARSG, UBXN6, TNFAIP2, ZNF185, HECTD1, FBXO5, RIGI, RAPGEF5, LRP2BP, C2CD5, MIMS2, BORCS8, LRRC53, COL11A2, PCDHB16, ZSCAN25, AP1S1, PLEKHG2, SLC43A1, WARS1, TIMP2, BTBD10, TRDC,
SELENOT, DHX29, CEP70, YTHDF2, PRDX4, YAP1, RHEB, ACADSB, TOMM7, KDF1, SUMO3, IGHV3-15, QTRT1, PEX11A, ST8SIA2, UBE2O, CIB1, MYO15B, CCAR1, SUCLA2, NFIL3, RPL19, SNX27, EPS15, RP9,
ZNF280A, ZBTB42, ALDH1A2, EPB41L1, LRRC8C, GPRIN2, MON2, TSPAN17, MTCP1, MCM3, TRAF5, CCDC138, DCAF12, CRK, BTN3A1, MPDZ, HRH2, CDC42EP4, NFE2L1, VTI1B, BBS12, PHLDB2, TMEM165, TAPBP, TNFAIP8,
CHST2, TLCD3B, SPIN1, HNRNPR, DOCK8, MBD4, GTF2IRD1, ZC3HAV1, NUDT22, PAGR1, EDA, KDM1B, LAMP3, ADPRS, APOM, OXTR, GNG4, EVA1C, CCNQ, PGR, OR8S1, TRPC1, TMEM234, FGGY, GPSM2,
ISG20L2, RPS20, PLAUR, TIMM10B, PTER, MBTPS1, ENOX2, RUFY2, RET, CHMP2B, COPA, CDC25B, MICU3, TCF4, HCST, DAPK3, SCMH1, TGIF1, AKT3, GSTO1, SF1, PDGFC, ECI2, DNAJC28, C9orf40,
EMC10, PELO, ETFDH, LIMD1, LYSMD3, COPS5, BYSL, EWSR1, C21orf58, CNGA1, MROH8, HMGN5, ID3, ESAM, PTGIS, PTPRR, SLC33A2, DHODH, ZNF536, MAPK3, LGALS3, RNF14, GARIN5A, MED27, LIMA1,
TGOLN2, FAM76A, OSGIN2, ZNF710, ACBD6, DBR1, VPS13D, CIMIP5, NUDT21, FAM53B, DYRK4, GAPVD1, AMMECR1, PPARGC1B, FASTKD3, CPLX2, SNAPC3, MRPL19, GRINA, ATP11A, RUBCNL, MESP1, METTL2A, SLC34A3, NOP9,
MARCHF10, MBNL1, EFCAB14, MFSD1, C6orf136, ZNF552, PELP1, GPCPD1, TOB1, SCAF1, KDM3B, ATRIP, HMX3, BEND6, DAZAP2, TYW1B, SNRPC, DAW1, ARMC8, KLHL8, ANKHD1-EIF4EBP3, H2BC14, FAM171B, MTMR14, PGRMC1,
MSH5, RPS6KA4, REEP4, ZNF629, ACVR2B, LMO4, TSNAX-DISC1, CDKN1A, ANKHD1, GPN2, MARCKS, MAP2K2, UBA6, NEDD1, ANGPTL4, APOBEC4, PIEZO1, EIF4G1, ASIC3, HOXC6, LPCAT3, DEMA1, XK, DHX15, DHPS,
C15orf61, CXorf38, DGKI, ATP8B4, AGTRAP, PABPC1, PXT1, KIAA2013, NPIPB2, MAGEE1, BAX, RESP18, ZNF606, DOHH, MGAT4A, EPAS1, PRKCG, NDUFAF8, BMP2K, CDC42EP3, UBTF, HMGB1, SETX, CHRNE, QKI,
TUSC1, TRMO, ZNF37A, SLC51B, PEX7, DCUN1D1, TSPAN6, PRIM1, H2AC7, HNRNPA0, FGFRL1, BUD13, C1QBP, CCPG1, RELL1, UBXN2A, PRPF38A, RAB3GAP2, ASAP3, ALG12, MKKS, ADGRL1, SAP30BP, ZNF385B, TSHR,
KAZN, CEP57, ZNF284, UBASH3B, EOLA2, PSMB10, CPQ, MCFD2, ZNF433, MC5R, KIAA1614, CNST, TSLP, THOC2, CEP68, GOLPH3L, CRBN, DYRK2, MEX3D, ATF7, CCDC184, DDX3X, PSKH1, ARPIN-AP3S2, SLBP,
C6orf118, DAXX, GALNT2, TBL1XR1, DMPK, PDZD11, ZNF428, CREBBP, CLCN3, SCAI, FILIP1L, GATAD2B, SULF2, RPRD1A, UBE2L5, RPL23, NFASC, MAK, CHIT1, HACE1, POGZ, LBHD1, CELF1, CFAP20, RBM18,
RUNX3, RPS4Y1, TSLIG1, RABL3, TEKTIP1, POLH, CATSPERG, ZNF202, GGA2, NDUFS2, MTHFD2L, CYP46A1, CDYL2, STX18, SLC25A10, ATF4, MAP3K20, SYNGAP1, NEFM, HSDL2, CHP1, CHKB-CPT1B, ATP6V0B, GALNT3, TBKBP1,
PLEKHM2, KHSRP, BTD, IVD, DCBLD2, NUP214, ZNF771, WAPL, NFATC3, ZNF687, SLC19A1, ANKS1A, ANKRD36B, SYNJ2, CORO1B, QRSL1, GOSR1, ATP5MK, VAX1, HDAC6, PARP6, GPT, COQ6, MFF, PMPCA,
AKAP13, PPFIA4, HEMK2, CFB, SLC25A12, KPNB1, CA10, C12orf43, RTRAF, SNX3, ZNRF2, SPNS2, LGALS4, RPN2, MLLT6, GDF11, LMNTD1, MSL1, ADGRF4, FANCE, ERMARD, WTIP, TXN, TRIM11, THUMPD3,
CYP1B1, PARP1, KCTD7, TPTE, CMTR1, FRMD3, ZNF385A, CSNK2B, G2E3, CPNE2, FAM222B, DDX11, MOCS3, SIM2, AGPS, CD46, KLC1, SNURF, SH2D3A, CALHM3, XKR9, OSMR, TMEM141, NBL1, VBP1,
SHANK1, POC1B, POU3F1, DMTF1, RPTOR, SMAD6, NME2, PARP14, COPS6, RHOT1, PDGFA, GHRL, EXOSC4, WNT9B, PINK1, RSBN1, NPHP3, RIPK4, ZCCHC14, HELLS, WDR70, VPS45, ROMO1, FRK, CKAP2,
TTC19, POLR3H, SSTR5, TCTA, ZNF264, KRT23, PNO1, NID1, RCL1, SCAF4, PRR16, SNUPN, VSIG2, FBN1, C17orf67, CFAP221, ADPGK, KRTAP5-5, ALKAL1, AP5S1, MTMR7, MLH1, CHTOP, IKZF1, ATXN1,
IQCN, FAAP20, FABP5, ABHD17B, UBA2, MYO5C, CPSF4L, ANKRD63, ZNF609, CCT4, DCAF1, SNX25, ERAL1, MRE11, TIAL1, GSDME, RPL10, MADD, PLCB3, GORASP2, TWSG1, ZNF546, DISC1, BBS7, PCOLCE2,
GNAQ, PRDX5, DISP2, DUSP28, FASTKD1, CKS1B, SMC2, MRPL18, IRAK1BP1, ATAT1, AP4S1, FBXO16, CCDC43, GRID1, SNTG2, FAM114A1, DNAL1, KDM4B, ZNF587B, SPAAR, SERP1, PPP2R1B, CCN5, TNC, CMC2,
KIF11, PUSL1, PPP4R1, DDRGK1, APOC3, COA4, PHACTR4, SLC6A20, CFAP263, PHF3, FBXO27, AXL, MTARC1, ADCYAP1R1, ABHD18, ARNT, ZNF91, HPS6, BTG3, ERGIC3, AAGAB, GANAB, CCDC142, RABL2A, USP35,
CTCFL, MELK, ENTPD7, SALL1, SP4, PSMD1, PAPOLG, RCBTB1, TPRA1, CNP, PPP1R3D, KRT24, GALNT1, CCDC110, GPR21, CENPQ, GIGYF2, ACTL6B, DIO3, GCAT, ASGR1, PATJ, NOL3, KIF27, ARRDC3,
TET3, MTF2, KCP, STMN3, DYNLL1, MR1, ZBTB24, TMEM217, PEAK3, MOCS1, PPP2R5B, SV2B, WBP1L, TSR2, COA1, CYP2U1, GTF3C1, POLK, PLCD1, PRRC2B, TTC23, LHFPL5, TIAM2, TMEM91, SIX5,
NTPCR, MDM4, TAF9B, SKIDA1, RSPH10B, IL17RD, DAP, PRMT9, CACNA2D2, CNGA4, HMGCS1, SEPTIN10, NCOA5, ACTR5, ANKRD1, ENKUR, BCKDHB, UBE2D3, CHEK1, COX7C, HERPUD2, LZTFL1, SLC35A2, PAWR, EXOC4,
HMX1, KATNAL2, C1orf53, CPEB3, CEP250, WNK1, ZHX3, VCF1, PSMB8, CCDC146, NAV1, NFKBID, SMPD1, SESN1, FAM193B, WASL, CDC40, ZNF333, MAPK13, AJM1, LST1, MASP2, CYP26A1, ZNF324B, TMEM26,
FANCI, ENTPD6, JSRP1, FAXC, ABCB8, CDC50A, VPS37B, CEP15, ITGB1, HAVCR2, MINPP1, MEAF6, CRACDL, MTOR, PROSER3, NXPH4, SAR1A, STX5, DNAJA1, HDAC1, CAPZB, CPNE1, TMEM43, PLEKHG1, U2AF2,
ARHGAP32, ADAM15, ANKRD13C, KDM3A, IL11RA, FGF11, TRIM7, ZNF521, SLC17A5, SERP2, MZT1, ZBED4, MEIS3, SEZ6, BAD, OARD1, AGO3, ABCD1, SNU13, SS18, FHIP2B, ZBTB37, FMNL1, STC2, KIF7,
TMEM132B, ZMYM4, HOXA7, MATK, RBX1, DCLRE1C, RFX5, CTSD, STXBP4, ADAT2, USP18, WDFY1, FIBCD1, TAMM41, WDR35, SPON2, METTL25, SIDT1, DNAJC14, ATG12, MTRES1, ING4, KIFBP, POLM, UPK3BL1,
SNRNP48, PAFAH1B3, AHCTF1, UBE2L6, MCTP2, ORC5, COX7A1, RWDD3, MEX3B, ZNF444, RHBDF2, RPGR, CGB7, NUP50, ADRA2A, WNT9A, MRPS25, QNG1, SMYD3, ZBTB26, C2orf76, CDKN2C, CCDC77, CRYGS, AHNAK2,
DLG3, NFKBIA, SMKR1, KCNA2, EIF4A3, THNSL1, COQ10A, MOCS2, DMRT2, NXF1, CETN2, TMEM223, GNPTG, SNCA, ACOX3, OTUD7B, SLC26A2, DCHS2, FGF22, ANAPC5, FOXJ1, ZACN, CD79A, CORO2A, CLINT1,
BIN1, SLC38A10, AHCY, USP49, POLD2, LRRC1, NAA30, MGAT5, TUBE1, KDR, MFAP3, IFT140, RPS19, NOP2, AGA, MIR9-1HG, ZNF217, DDB1, ARMC5, CSTF2, GUCY1A2, NLRP1, FER, C8orf44, ABCD3,
LIN52, CEPT1, IL6ST, SLC35E4, C9, TLE2, ILK, RGS7BP, TEX261, MAST3, NAA60, CCN3, CRISPLD1, ANGEL2, FAM47E, AEN, NBN, NME1, LNPEP, FLT1, RAB32, PEBP1, CACNA1H, CDKN2AIP, BRCA1,
CLDN15, FAM133B, MBOAT7, ARL4C, PSMC3IP, GSN, SOX12, ARL1, RNF186, ARMC12, HNRNPDL, TRAF4, SMG6, ZNF416, TMEM135, TMEM69, DUSP18, RIMS3, MKNK1, MYO5A, AQR, DUSP3, TBPL1, ATG16L2, YTHDF3,
MGAT1, SPEF2, COL4A4, LTA4H, PSIP1, NR2F1, MSANTD3, GCSH, PCGF6, CBX1, TXN2, TAC1, THSD7B, C1orf56, ELAC1, ZMYM2, STOX2, NDUFS6, LUC7L3, NUCB2, GIT1, VEGFA, UACA, FHIT, PALB2,
CYB5R4, IRX6, NRBP1, RECQL, AMER1, DCAF5, RPS10, BICD2, ANO10, ACTN2, DIPK1B, COIL, SNRPD2, EDA2R, KLC3, NEK3, FYCO1, TMEM170B, HOXD9, CCDC42, ACSM1, OAS1, GUCA2A, PCGF2, TRIM46,
GPR12, CDKN1B, SEC24D, FAM120AOS, ARHGAP45, DNTTIP1, GRIP1, PARL, TTBK2, ZSCAN21, ENO1, TRABD, UHMK1, NKAPD1, ETV2, CITED4, CHUK, KCNA3, LIG1, URGCP, PYCR3, UPF3A, RBM11, MCF2L2, NCOR1,
HIF1A, HMOX1, CD72, ZDBF2, FITM2, TNFRSF11B, SERINC5, SMIM1, SLU7, BAIAP3, FERRY3, SQSTM1, RIOK1, FIP1L1, INSIG2, NEUROG2, OSBP2, GABRA5, MAST2, CBARP, ARHGAP11B, TTC9C, TTC28, GDPD1, SUCLG1,
RIDA, RCAN3, PSEN2, CRYBG3, ASMTL, TMEM53, HOXA5, USP8, COL5A3, MXD1, SLC17A6, SLC66A3, ZNF761, TUBB4A, KCTD16, SELENOF, DCLK2, TIMM8B, SGO2, ZSWIM3, RMDN1, CLPP, GRHL1, GPBP1, NINJ1,
TSGA10, BIRC5, PRDX2, MORN1, PDXDC1, ST6GALNAC3, ST7, MND1, TMEM120B, ORC6, CLCN7, GNAT2, LRRC14, LRRC49, OAZ2, ELAC2, SMAGP, PCK1, TOPORS, NCKIPSD, NPR3, TTC4, VANGL1, PEX5, NDST1,
ZDHHC9, HLX, MAPKBP1, VXN, DNAJB1, MSRA, WDR43, PITPNC1, ATL2, SRBD1, TNFRSF6B, TBC1D15, AVIL, OVOL2, RHOF, SLX9, SULT1A2, PTPRN2, GDPGP1, MIS18BP1, POGLUT1, TIMP1, TMEM231, FAIM, NDUFA7,
ATP6V1B2, FDXACB1, TUBGCP6, KLHL12, CHCHD7, ZDHHC1, NEMP2, KCNIP4, ABCC8, TRAPPC2L, ALPK2, ANKRA2, ERCC1, EIF3F, EMP2, HRH1, TIPE1, CNOT8, H1-4, CYP24A1, CALML6, PTPRA, SH3BP2, NMD3, ZNF518B,
KLF8, PRKRIP1, NMT1, ZBTB18, PCDHB11, PSMD3, WASF1, TRMT1L, IFT80, NTNG1, RAB3IL1, TDRD3, MIPOL1, ARHGEF10, RGP1, PPP2R2B, SNX30, SPTLC3, MYO1F, TRIM41, TAF10, ACCS, TTC39B, VAC14, MT-ND6,
MRPS18B, GNL2, RAD51AP2, TBC1D22A, HNRNPUL1, SNX29, QRICH1, TPPP, NUDT10, RAB27A, ZFYVE26, MRI1, FBXL18, HMGXB4, WDR19, TSPAN9, CDK19, ZNF12, SPATA25, NDUFB6, MRPL54, SH2D7, SPECC1L, FZR1, CRIPAK,
RPL34, DBNDD1, PPTC7, COL4A3, HNF1A, LYPLAL1, FANCA, FAM174A, PPHLN1, GJD3, ARAP3, PLCG1, PDLIM7, SPAG9, AMPD2, PPARG, ARL2, CCT3, STAG3, P4HB, CAPN2, DUS2, FAM149B1, UBL5, CDCA7L,
MORN5, STOML2, LIPE, RPAIN, PLTP, ATP13A4, DCP2, METTL1, RASL11A, FAM135B, UGGT1, IFT57, NGFR, MTMR11, TAF9, BTBD1, MPND, KLHL25, LIX1L, MSMO1, GDNF, CLEC16A, INHBB, SAXO6, PSMA2,
BCL7A, ACAD8, NPC1L1, SMC3, NSMCE2, METTL3, ZNF292, CAV2, MSS51, FRZB, ACER3, MCUB, MRC2, ZNF554, SLC35A1, LGMN, KIRREL1, CD99, SF3B5, TOP2B, SYNGR4, ARPC1B, TUBB2A, EMC4, EIF1AX,
ECE2, GRAMD1B, NDUFA9, CARMIL2, UPP2, YBX3, ODR4, NHS, UTP6, CENPL, VKORC1, EEIG2, ABCA4, YWHAG, TTC1, CCDC9, ZMYND15, DPYSL2, AK5, PYGB, ZNF346, PANX2, VAMP4, ZNF502, KDSR,
TBC1D16, ANTXR1, MON1B, SWT1, ERFE, NTHL1, EI24, NR2C2AP, MSTO1, MDH1, KCNK2, ARMC9, SGSM1, POC5, RARS2, ANKRD6, ZNF641, TTL, CLUH, SREK1IP1, ZNG1E, SAFB2, EIF2D, FURIN, FAM76B,
IRS2, TBC1D12, VAX2, LCMT1, REEP1, SLC16A10, QSER1, UBA3, FOXRED1, TTBK1, NSUN5, PRTFDC1, C10orf143, DPYD, ITGB3, ZNF189, SAP25, CSF1, ZBTB40, STXBP1, MEIOC, C4BPB, TRPM7, BCKDHA, LMNA,
FAM171A1, CAPZA2, SIRAL1, ELP6, TMEM272, EAF2, DBF4, LIMS1, PTPA, NEK11, TMOD1, GPR3, ANXA2, SLC6A15, LLGL2, TRAJ35, COLEC11, HMGN3, TM9SF2, PPT2, ISY1, TSEN34, AIFM3, UBE3B, NAT14,
ELP1, OPRL1, ROM1, DNAJC21, SCAND3, CRLS1, BEX3, UPK3B, SEC11A, CEP89, PBDC1, NAA50, PLCXD1, SEMA4A, PRR36, CCNA2, RASD2, ZNF639, TMSB10, TMEM17, ZNF23, RPL36AL, NGRN, SCLY, GNE,
SART3, SCAMP2, MTRF1L, DZIP1L, FLOT2, CDH7, PPM1E, PHAX, ATP7A, EIF4A2, GAL3ST1, SYN2, RAB2A, NFKBIZ, PIGM, VPS50, TMEM94, NPY5R, TNNT2, GCA, GHITM, USP42, BAZ2A, MRPS34, PAN3,
KCNIP3, DYNLRB1, AZIN1, ZNF200, ZNRF3, PARD6A, RPS6KA5, FLRT3, DDC, C7orf57, HS3ST2, HSPA1L, KAT5, ACTR8, ZFAND2B, B3GNT4, NFATC4, ALAS1, AK2, CROCC, PPIB, VLDLR, UCK1, CCT2, DYNLT2,
ASH1L, ITFG2, TTLL1, CC2D1B, CLGN, RAB6B, TRNT1, MGP, BCL11A, ALS2, IFT70A, PLPPR3, NPPC, TAGLN2, ANKRD7, TMT1B, ICE1, CDC23, SIL1, VMA12, TP53I3, ERICH6, DRC8, BAZ1B, EPCAM,
PPP1R3G, SEC61G, SACM1L, CNTLN, DPM1, TASOR2, SNRPB, MDP1, SLC5A3, PARD3B, MCL1, ZNF561, CDK17, CCM2, TRPM6, EPM2AIP1, EML4, ZFYVE1, FAM89A, KIF16B, ZBED8L, BCL2L1, RRBP1, OSBPL7, UBL7,
CRLF3, EEF1AKMT3, MLLT10, SLC25A26, INTS5, FOXN3, MYC, COG6, STAG2, CCNDBP1, GPRASP2, CCDC69, OSCP1, AIFM1, RPS13, TRAJ38, LRR1, HS6ST2, CPTP, AP2S1, TIGD7, PSMC1, MARCHF3, NLGN3, BRWD3,
METTL2B, MOB4, ZNF737, MACROD2, ARHGEF40, BCL9, ITPK1, MIER3, MTIF2, HK1, SLC44A4, NCOA7, SLC26A11, PARP9, STRIP1, GFI1, ALDH6A1, HMGB2, SLC30A3, VPS4A, ELMO3, BTBD2, DDX28, TNIK, CAPZA1,
TRIM37, EHBP1L1, HSD17B4, ATP6AP1, DUSP14, ZNF442, ZDHHC13, RSRC1, KDM7A, WDR4, VAMP3, ZSCAN23, SAT2, NGDN, KAT6B, NCAM2, MRPL47, ASRGL1, DNAJC30, ZNF821, PHLDA1, NKX3-1, PEPD, ZKSCAN4, SH2D6,
NF2, TXNDC9, PGD, NEK1, CNPPD1, PRELID3A, ATG4C, SNX2, PQBP1, SLC1A3, MAP1B, MT2A, GPR83, TUBA1B, INKA1, ZNF468, ZFP62, GTPBP3, DDA1, RCAN1, TSSK6, ENO4, TMED10, ZNF841, RAC1,
CEMP1, LRRC45, RAD17, LATS1, GMPR, DDX19A, DHTKD1, PRKAR2A, CD47, SYT11, KLF16, RALA, LETMD1, MED23, CEP72, TNNC1, FRY, SRGAP3, CLTC, CFAP99, TRAPPC2B, USP44, RNFT2, ADGRG2, EZR,
ZNF611, TES, TRMT13, PPIL1, MREG, AGAP1, PARN, NUDT11, HSF2, DGKH, NQO2, PANX1, WDR46, CCDC124, TIPARP, HABP4, CACFD1, PRR13, CENPK, COL16A1, HEY1, APBB3, TRAPPC6A, CSGALNACT1, PTCH1,
ATP10A, RAPGEF6, PTPN4, HSPB1, MAPKAPK2, POLG, NR1H3, WDR41, IDI1, ZMAT1, TXNDC15, PPP6R2, KLF15, IFTAP, DDX23, LGALS9, ZNF713, LIN7C, WWOX, NDUFS5, STX16, ICAM1, SLC12A7, NOP56, MTFR1L,
TRIM56, KIF3C, STXBP5L, MRPL22, RYR2, SYPL2, LRBA, ARIH1, TMEM229B, PDCD4, BPNT2, BCL2L14, KDM6A, MOXD1, SURF1, CEP41, RPS27L, LAMA1, CFL2, SLC61A1, LDB1, THUMPD2, TNFRSF21, VAMP5, ZIM2,
ZNF432, ERBIN, TMEM203, RDM1, GTF3C6, NSMCE1, TCTN3, FBXO8, SENP6, YTHDF1, ZC3H12D, GPC3, ZBED5, PTPN3, SMIM20, TNFRSF10B, MAML2, PSMB7, VGLL4, KIAA1586, NES, NDUFAF7, EME1, TAF13, UCN,
SRSF5, PDIA3, PLXNC1, IGF2BP3, FRMD5, TAS1R1, ZNF177, MAGI3, PNN, HOXA1, JMJD8, RPA1, TTC16, MRPS27, BCL2L13, SEPTIN9, NPC1, SCRIB, NGF, PRKCE, ENPP3, TRIM44, AFG2A, CUL9, SENP3-EIF4A1,
CYP27B1, LEMD3, VPS28, TMEM54, VAV2, DDX5, PDE2A, AGBL4, GLTP, MYO1E, CCDC191, RMC1, STAT2, LPIN1, DEDD2, TRAPPC1, FGD1, KCNMB4, ELF2, VASP, ZNF417, ULK1, FXYD6, RCHY1, SCFD1,
PPP2R3B, RASD1, AIMP2, TCP1, PTCD1, ACSL3, EEF1AKMT2, FBXO15, KANSL2, RFWD3, ZFP1, MRPL46, NAP1L2, MBTD1, NBPF12, DIS3L2, UBL4A, CRYBG2, AFG3L2, SLC19A2, JTB, PGAP6, SHQ1, B3GAT2, PFDN1,
GRAMD2B, RAD18, ZSWIM7, CORIN, AP4B1, FBXL17, UCHL3, WHR1, ACOT7, GNPAT, SCN1B, PDCD2, INTS10, FGL1, NISCH, LRFN4, MTCH1, CASP8, KLF3, MFN2, RSPH4A, POLN, TENT5B, PSMD10, PNP,
CRY2, TET2, CLPTM1, SPPL3, MOSPD2, PPP1R16A, PYGO2, AIRIM, FAM89B, MED16, TRGV1, TEN1, TCF25, POP4, TRRAP, TMEM42, TTC21A, VWA1, GLIPR1, RPL27A, SH2B3, PYGM, USP31, PLEKHO1, EBP,
ITGA5, HEATR5A, SRSF2, RAP1B, FAM216A, POGLUT2, NRXN3, SLC30A4, FGA, PRIMA1, ITGA3, DBNL, PCYT2, HOXC4, TXNDC16, CELF4, ADGRL2, KLF6, LRRC59, KDELR2, AMBRA1, EMID1, CD151, XPO7, MYD88,
RPL11, TRIAP1, MED14, EPM2A, CFAP69, VPS36, TACR1, MRPL3, ARVCF, DNASE2, RTN4RL2, VSNL1, EIF4H, ZCCHC18, MYZAP, ARSK, MAVS, MRPS10, FANCC, PCDHB9, PLK1, RPL36A-HNRNPH2, ITGAV, TSLIG3C, ZNF71,
EIF3A, DLGAP2, ELOB, FKBP9, PATL2, ZNF783, TAOK3, STN1, PTPRJ, PARP12, DNAJA2, CFAP58, DTX2, GCHFR, MCRS1, PALM, GRHL3, CREB3L3, CCDC57, NCOA2, SRGAP2C, TMEM163, SAMD12, PIK3IP1, MRM1,
ODC1, SNORC, CSPG4, ZNF675, PABPC4L, CP, RBMS1, DIAPH1, UBAP2L, CHST8, RAB34, XRCC1, FNBP4, CNOT3, CCDC125, GALNT16, SIX4, ZNF41, CENPF, TMEM185B, SEMA4F, ZFP2, ATPSCKMT, PGPEP1, HPGD,
SPACA6, KNOP1, NPLOC4, KIAA0753, INTS11, TM6SF1, CHTF8, JAM2, ARRDC1, CSTF1, EIF4E3, CATSPERH, APBA2, COL17A1, PHTF2, SH3BP5, ZNF786, ZNF670, GNL1, CNPY3, FBXL22, HLA-B, RBMS2, ZC3H18, CHST13,
C6orf62, TGIF2-RAB5IF, DOCK1, HMGN4, TMEM240, STARD3NL, MED13, VDAC3, PJA1, SYNGR2, IGLV1-36, SLC60A2, GINS2, STEAP1B, TMEM87B, CA13, DNAJC22, PC, L3HYPDH, MAGOHB, ANKRD24, EMILIN2, FREY1, IPPK, SLC25A6,
MED26, CANX, NOSIP, OXSR1, C1orf52, RNF181, PPM1D, ERCC3, AVL9, PSPH, MAP3K9, RAB5B, TOE1, SPDL1, TAMALIN, SPACA9, UBE2T, NTSR1, TMEM179, SNRPB2, GABRR1, ZDHHC8, WSB1, SERPINH1, SH2D1A,
UBALD1, CHMP4C, DAAM1, C1orf159, AMDHD2, VMA21, DERL2, GAR1, PCSK4, WDR33, B3GAT1, ZNF816, TAF1B, TMEM126A, PIAS4, MRPL57, ACVR1C, GPRASP3, SRRM2, RALGAPA1, CABYR, GOT2, LMF1, NEU1, FBXW2,
RPL26L1, NONO, ASXL3, ISOC2, THADA, ZMYND12, POLE2, ACOX2, CBX4, CCDC92, GON7, SOWAHA, OLA1, ZCCHC4, ADAM8, BNIP3L, SLC9A6, ZFP69B, RUNDC3A, TRPC7, SS18L2, STX11, SIRT6, SCML1, SAMD4B,
SKA2, FAM50A, MARCHF2, NAT1, FZD9, IMP4, BCAP29, CHKA, FAHD1, CACNG6, IER3, ENSA, SERPINB6, UBE2F-SCLY, CDKL3, RAVER2, ICAM3, S100A11, MRPS28, SUGP1, ZNF17, ZNF550, FICD, GATC, RNF19B,
CNOT6L, MIB1, SV2A, CCDC85A, TMEM106B, PTPN2, WDR7, VAV3, KDELR1, KLK10, GSTM3, PXN, GAB2, LHX2, SYDE1, SAMD8, TRMT5, PRUNE2, CACNA1E, ATAD3C, SFPQ, AGT, BCAP31, CCN1, STRN4,
MTA2, SHD, ANTKMT, DCPH1, AGO2, TENT4B, LYPD6B, SERAC1, CDIPT, DIP2A, MED22, CDC25C, UBA1, FES, LRRC75B, PPME1, AIP, ANGPTL6, AKAP7, ADRA1B, NACC2, KATNA1, TMA7, SPCS1, SUV39H1,
SMIM12, TMEM92, PIP5K1C, KCTD3, SPRY2, SRSF9, ZBED6, CNOT10, AMD1, TGFBI, CRCP, SLC35G6, NOMO3, THAP11, DECR2, INPP5F, GPRC5C, FGF13, FTH1, ADSS2, STAMBP, WNT5A, SBK2, VGF, NDRG1,
MRPS6, C12orf57, M1AP, STIP1, BRAT1, CNNM2, OCC1, MYOZ1, ATP5F1C, ASF1A, TSPAN1, FGD4, CENPH, IGSF9, OXNAD1, BOD1L1, ZNF219, KNTC1, PCDHGB1, ABCC1, HEPACAM, GATA2, MBP, CSRNP1, ARHGEF28,
PDCD11, ATP5MJ, KIF17, MRPL2, ACAD11, CERS4, BICDL1, TXLNG, TRA2A, LRP5L, DLX4, PECR, MGLL, ART5, PPIF, OST4, SPICE1, ATOX1, TTC7B, ATP11C, GCGR, BRD3OS, EPHB3, MRPS11, DUSP7,
CTH, ZNF440, DGLUCY, DONSON, SEC31A, SUCLG2, IER5, EIF3L, IFNGR2, SPP1, RUNDC3B, ORMDL1, ACTR3, RNF11, POR, CYP39A1, CCNG1, SDHA, CNTNAP3B, CCDC71L, MFNG, EPB41L2, VCPIP1, OAF, GABRE,
COG7, MECP2, TOMM40, GLT1D1, SLC25A39, PEG3, HNRNPUL2-BSCL2, CFAP299, NRTN, SPIB, UCHL5, FAM133A, MRPL53, FBLIM1, HADHB, CACNA2D3, CRHR2, ARMCX6, MARK1, IDH1, H2AC18, RSF1, ZNF337, METTL6, METTL13,
RAB3C, CRYBG1, CCKBR, ZCCHC24, ZNF205, APOC2, DPP4, FOXS1, DCTN6, SMURF2, PUS7L, NBPF19, F2RL1, PIGG, RCOR1, C19orf53, AGO1, CDCA2, SOHLH2, FAM135A, OTUB2, PALLD, OSER1, PAIP1, GATM,
LEF1, HECW2, CARS2, FKBP1B, C2orf92, DPH6, ZC3H6, MSH4, ADGRL3, LINGO1, CCDC6, TENM2, HEXIM2, ZNF622, MRPL50, SOCS1, ZGPAT, NSUN6, SEPTIN5, CHORDC1, FOXK1, PWP2, ZNF254, FJX1, OLFML3,
ZNF547, DDAH1, C18orf32, BCL10, SLC10A3, AKR1D1, GFI1B, NBEA, GUCY1B1, JCAD, SLC50A1, RUFY3, MMP25, RNF157, FAM24B, RANBP6, ROBO4, OOEP, SACK1B, CTNNB1, POLR3D, PPP2R5A, ALKBH6, GDF7, SORL1,
SEC62, LYNX1, SCCPDH, CCDC188, HSP90B1, MC1R, SLC4A3, SHCBP1, CFAP70, CMSS1, RUNX1T1, CLPTM1L, EN2, P3H1, CHRDL1, VAPB, ABRAXAS1, NKX3-2, ZNF148, AFF3, LY6G6E, OGFR, WNT11, GPI, COL11A1,
FAM3C, LARP6, CBX8, GLT8D1, CTSO, SAMD15, DCAF4, PPL, KRABD5, PHF5A, FHAD1, TRAPPC12, CTRL, SNX16, ADAMTS7, BCOR, C11orf71, AGPAT5, GPRC5B, TRAJ30, RGS3, ZSCAN22, APTX, TCAIM, CRYBB2,
PRRC2A, IGSF8, GATA6, PITX1, DIAPH3, RRAS2, MARS1, PHKA1, TATDN1, CHRNA3, ACOT11, NUP210L, TMUB2, TMEM268, APOBEC3C, APBB2, PCDH10, RNF13, ZNF766, PDGFRL, PNPLA8, U2SURP, POLD4, FASTKD5, HEXIM1,
EEF1G, CSNK1G1, CYP7B1, TCTN1, UBA7, ATG5, NBPF15, PTPRD, PRPF40A, FBXO46, MBOAT2, PLXNA3, GRIP2, UQCC6, CAPN15, VAMP7, DNM1L, LIAS, UNC5B, PLSCR1, H1-3, LRRC63, MTF1, R3HCC1, SLC2A2,
IFNGR1, DENND11, RRM2, STX16-NPEPL1, MAP3K15, AMH, HAUS7, GCLC, FAM234A, CRMP1, ODAD4, RTBDN, ZNF354A, CALB2, GRSF1, EXOSC7, TMEM38A, RXRA, KCNAB2, SGK1, TCAF2C, KRT80, NPEPPS, RAB1A, EXT2,
ABHD14A-ACY1, SH3KBP1, RANBP9, NFYA, PLAC1, MRPS16, TRAPPC11, PLPBP, FOXD1, NCOR2, ARHGDIG, KIF21B, KCNJ5, PAF1, ATF2, FBH1, TAOK2, XRCC4, LASP1, SYCE2, SNRNP25, DLG2, TOR1AIP2, TMEM220, NSMF,
RANGAP1, BRMS1L, MBD2, ZNF688, HMSD, NANOS1, PSME1, RALY, NR5A1, GINS1, KMT5A, FOCAD, PIR, CNRIP1, CHRNA7, SRM, GEMIN5, GANC, MCMDC2, CYP4F22, PDGFRA, CRISPLD2, SLIT3, CFAP57, ATF7IP,
RPF1, PMF1, FNDC11, SCPEP1, DRD4, KCTD5, SMARCD2, ITGA1, SUSD4, FIGNL1, MTBP, PELI1, INHBA, NDUFS4, ZDHHC4, NAPRT, H3-3A, WIF1, INCA1, KCNK6, GNB1, VIPAS39, MAML1, EXOSC8, YARS1,
CHAC2, MYOCD, KLHDC1, DSP, ZKSCAN7, AADAT, RB1, VOPP1, SAA4, PSMC2, GIT2, TENT5A, IGFBP6, SLC25A11, UBAC1, KCNC1, UBE2D1, HIP1R, SSPOP, ZC3H10, B9D1, ATXN2, KTI12, SPATA7, B3GLCT,
NUBPL, SACK1G, RAP2B, GLIS1, FBXO6, KCNN1, MAMDC4, THRB, SNX17, RRN3, H2BC13, BCL7C, PLCH1, SPIRE1, PDLIM2, LDLRAD3, SAMD13, BCL11B, SLC22A11, GTF3A, SV2C, REXO1, JKAMP, PYGO1, ZNF394,
FLCN, ATF1, SHC2, APBA1, LSG1, GPER1, RMND5B, NBAS, CRTAP, ETS2, NELL1, RWDD2B, ITGB5, ANAPC2, THEMIS2, EVC, GLI2, COG2, TRAJ9, KRIT1, PLEKHA4, RPL13, TRAJ59, RPS6KA3, SAPCD2,
RAD1, PLS3, SNX1, GNB4, FAM161A, KCNC2, ITK, DKK1, ACADL, C20orf144, HSF4, MARF1, KIF18B, POGLUT3, GLMN, SOX18, SF3B1, RNF111, ZFP64, CTBS, RMND1, TSPAN3, PLS1, TNFRSF17, FXR1,
STK17B, ARL15, AMT, MORC4, CDYL, H2AC25, POLQ, SNX6, IGLV3-21, PDX1, SLC2A13, ZNF837, RNF213, LMO7, RNF223, LANCL3, DNAJC13, RPL7, HECTD4, KIAA0586, DOK3, TRMT61B, NPAS1, TRAPPC4, CYLD,
TMEM106A, PROS1, TMEM185A, COMMD5, CD2AP, SLC25A27, CENPI, PTGES2, ALDH7A1, GNPDA2, HARS2, DMWD, GTF2IRD2B, DGAT2, FOXJ2, YIF1B, CCDC15, CALB1, TIPE2, PRKD1, SMIM22, PDE3B, VGLL2, PITHD1, BDNF,
UBTD2, ZBTB22, ETS1, NAV3, DDX19B, TMEM45A, CHCHD1, NR2E1, ZBTB44, ABR, APMAP, ZNF212, THEM6, SLC10A1, CEND1, ZNF408, BAZ2B, TMEM80, ABCB9, RMI2, CYB5R1, MCM4, DDX39A, HOOK2, ZNF780B,
TCAP, SYS1, PKN3, AMPD3, TEAD4, RAB11FIP2, SPARC, TMCO1, SLCO5A1, SPHK1, SNRPG, C1orf232, RAVER1, MOV10, LGI4, ATF6B, PRELID3B, MYO1B, IQSEC3, ZCCHC7, MTHFD1, HEG1, TRDV3, HPS4, CYB561D2,
TMEM183A, RASGRF1, D2HGDH, DIPK1C, CYSTM1, ZKSCAN1, NPC2, ARHGEF7, ADCY7, ARL6IP4, BLOC1S6, IGBP1, GCC2, GALNT12, MTUS1, HDAC3, ZNF564, DNAJC6, ABCF1, HYI, KRT10-AS1, RBM42, THAP12, EBAG9, GPC1,
PPP3CC, NSD2, KMT2D, MIEN1, MANBA, EFNA3, SSH2, ANKMY1, TNRC18, DLG5, DDX46, XIAP, PLEKHG3, CCDC192, C16orf95, DSTN, GPR26, TAX1BP1, GLB1L3, EIF4EBP2, ATP2A3, S100A2, ACAP1, VPS53, APLF,
ZC3H12C, PSMA6, THSD7A, ATXN7L1, NBPF11, MRPS23, GTF2E2, RBM23, RORA, TNK2, RTCB, GALK1, TFG, BEND7, EPS8L2, CTBP2, POLR2F, RACK1, CAMKK1, MPLKIP, CFAP53, PEA15, SLC35C1, AKAP6, RALGAPA2
